# IRF7 (interferon regulatory factor 7)

Organism: Homo sapiens
Source: ChEA3 tissue library, adipose
Content: genes co-expressed with the factor in samples of this tissue

Co-expressed genes (300):
PARP10, HELZ2, TYMP, LGALS3BP, CIMAP1B, LY6E, SHFL, ISG15, IFITM3, SHISA5, GSDMD, OGFR, NFKB2, ZBTB17, TYK2, MAP3K10, BCL3, MIIP, C1orf159, ARFRP1, CACTIN, CAPN10, DPP7, MIB2, GRINA,
CTBP1, APBA3, AXIN1, ZC3H3, CSNK1G2, PFKL, UCKL1, TRMT2A, E4F1, LMF2, IFI6, MX1, CPTP, ABHD17A, GAK, SSBP4, TRMT61A, PIM3, ZNF768, IFITM1, POLRMT, ALDH16A1, HMG20B, RHOT2, FBXW5,
SCRIB, STRN4, MBD3, PHRF1, SGTA, DHX34, RBCK1, MAMDC4, RELB, ASPSCR1, NOC4L, LIME1, ZGPAT, RABL6, SCO2, SLC75A1, OAS3, RANBP3, NECTIN2, TMEM259, NR1H2, SLC12A7, SF3A2, TSSC4, ATG4B,
TMEM175, DUS1L, SELENOO, RFNG, TREX1, UBXN6, MRPL38, SAMD1, ARSA, LRFN4, LRP3, NDOR1, TMUB1, YJU2, NELFA, INPP5E, ATP13A2, DVL1, A4GALT, GLI4, KIAA2013, ARHGDIA, LMF1, TSC22D4, IRF2BP1,
FAAP20, IDUA, INTS11, TOLLIP, MAP3K11, GTPBP6, TRIM47, RBM42, PANK4, TAP1, CORO1B, STK11, BTBD2, CAPN15, SCNN1D, CEP170B, UBE2J2, FZR1, PIGQ, PIAS4, ZDHHC8, BRF1, ZFPL1, TRABD, CCDC106,
PPP1R16A, SIRT6, GNA11, TRAF2, GMEB2, CNP, KIFC2, RNF126, PNKP, GET4, PPP1R12C, ZFTRAF1, IFI35, RNF208, OAS2, ZNF358, RAB3IL1, UPF1, CCDC124, SCAND1, HEXD, UNC93B1, ZNF524, ABCD1, ARRDC1,
MCRIP1, NAPRT, IFIT3, BAD, GPS1, RGS19, HCG4P11, SBNO2, LZTR1, OASL, SCYL1, SGSM3, ZNF787, MACROD1, BATF3, MED25, CLCN7, RBM10, ZNF598, FAAP100, UBALD1, TBL3, GAS2L1, TELO2, MTG2,
MRPL4, LRSAM1, PPAN, CDC34, FBF1, IKBKG, DDA1, EME2, MED26, KLC2, PIEZO1, NPDC1, NEURL2, RABEP2, SLC38A10, GUK1, TNFRSF4, RP4-583P15.15, CIAO3, HERC6, RAB40C, SH2B2, YIPF2, RALY, WIZ,
BCAR1, ESS2, TNFRSF6B, CDK2AP2, PTOV1, CCDC61, MUS81, SAMD10, TNK2, FBXL15, INTS1, HSPB1, CRAT, FKBP8, MRPL41, IFIH1, HDAC10, SOCS1, COPE, BSG, ZNRD2, ERF, OAS1, SLC2A4RG, RELA,
COL18A1, SCAF1, SLC49A3, NELFB, MMP17, REXO1, AKAP8L, RARA, CDC42EP4, LRRC45, AP5Z1, SLC29A2, SPSB3, CCDC22, PAXX, LZTS2, CTDP1, CLUH, DHX58, PACS2, TNFRSF1A, PWWP2B, TRIM21, DCAF15, RAB11B,
ABHD16B, ZNF672, RTEL1-TNFRSF6B, INF2, TP53I13, PNPLA2, EPN1, AGRN, RNPEPL1, CEP131, GIPC1, MRPL28, TRMT1, FAM174C, METTL26, CYBA, ZNF579, CST3, DUS3L, ATAD3B, CHERP, DAZAP1, HGS, JOSD2, EXD3,
RNH1, TNIP2, PSMB10, CDC37, JUND, NOXA1, TUSC1, TAB1, TRIR, ACD, ENTPD6, LRWD1, AJM1, PLEKHF1, B3GAT3, LEMD2, RHBDD3, ARL2, PTDSS2, POLR2L, NFKBIB, IFIT1, FAM20C, EHD1, RALGDS
